Organism: Homo sapiens
Source: CellMarker 2.0
Tissue: Sputum
Condition: normal

Marker genes (2):
- CD9 (CD9 molecule): experiment (PMID 1682072)
- EPO (erythropoietin): experiment (PMID 11978925)

Cell type: Eosinophil, Sputum
Cell Ontology: CL:0000771
Papers: Sputum eosinophils from asthmatics express ICAM-1 and HLA-DR. Clinical and experimental immunology 1991 (PMID 1682072) | Cell specific markers for eosinophils and neutrophils in sputum and bronchoalveolar lavage fluid of patients with respiratory conditions and healthy subjects. Thorax 2002 (PMID 11978925)
